Gene set: COPD - Chronic obstructive pulmonary disease_Lung Tissue_GSE1650
Species: Homo sapiens
Database: Harmonizome dataset GEO Signatures of Differentially Expressed Genes for Diseases
Study: GSE1650
Link: http://www.ncbi.nlm.nih.gov/geo/query/acc.cgi?acc=GSE1650
Set type: disease perturbation
Association: gene-disease associations by differential expression of gene following disease perturbation
Measurement: gene expression by microarray

Increased expression (300):
KDELR2, EEF2, SERP1, PTGDS, NR2F1, RPS8, P4HB, CCDC73, COA3, TOMM20, SDC1, ATP5ME, CCNI, ATP5MG, CHRDL1, C1S, ATIC, C1R, YWHAB, PUM1, MGP, CUEDC2, ANXA6, CEP350, NME2,
KPNB1, SERF2, CHD4, COXFA4, BTG1, BEX3, NME1, MORF4L2, REPIN1, LAPTM4A, NFRKB, SNRPE, DCUN1D1, RGL1, BICDL2, SEC61G, TSLIG3A, NME4, APEX1, WDR82, LARS1, CABIN1, MFAP4, TXNL1, MXRA8,
ASS1, KARS1, SECISBP2, SRPRB, DRAM1, GALNT11, OSBPL8, NDUFA6, ARL6IP4, LUM, ARMCX3, ABCC10, MRC2, PSMB3, CSRP1, ESD, ITGAV, PITRM1, LAPTM4B, TSPAN4, PPIB, SUMO2, TMEM214, SPCS1, AKR7A2,
PBX1, B4GALT2, SLIT3, TMA7, ICAM3, MALL, NUP43, LARP1, NAP1L1, GGA3, NUCLEOLIN, HNRNPA3, GSTA4, CTDSP2, CES2, HP, RNF11, TOR1A, PTP4A2, FIS1, NDUFB8, COQ7, EIF3L, NISCH, TRIM8,
MTDH, C3, COL6A3, CDK4, SKP1, ECPAS, YWHAE, ATP5F1E, GSS, SEC31A, RETREG2, DIP2C, LAMC1, IFITM1, GCN1, MAML1, HDAC1, UQCRC2, TXN2, SMARCD2, DBI, ARIH1, YME1L1, SERPINF1, NDUFA10,
UBXN2A, TEX2, GREM1, ATP6V1C2, PDXDC1, NUAK1, ATG13, RPLP0, CNPPD1, DHCR24, PSME4, WDTC1, HSPA1A, MYCBP2, ATP5MJ, RPL22, UBR2, CRELD2, ATG2A, SMYD3, RPN1, PROS1, MXRA5, PSME1, EIF1AX,
FGFR1, PA2G4, CPSF4, WDR45, NPM1, CTSK, ZCCHC24, PDIA6, BRD3, PDIA5, MAN1C1, PDIA3, EIF2S1, C7, TTC19, SPARC, TMEM176A, PPIF, SELP, PSMC5, IMP4, RNF114, HPF1, DFFA, ERLIN2,
MAP4, PRR15L, RFK, HPN, KCNJ14, SSR2, MORF4L1, UQCR11, CRTC3, SDR39U1, USP14, EIF3I, ACTN1, LRP10, CSF3R, AGR2, MYO9B, TCP1, GALNT1, TAGLN, ZSCAN4, CD63, CACYBP, CRTAC1, C1RL,
SEC61A1, DENND10, AKT1, TSPAN3, LRRC47, HSPA8, CRYM, CTBP1, MCAM, PRDX6, ISLR, HTRA1, MAL, ATP5PF, PHB2, FLNB, PTK7, EIF2B1, GGCX, PKNOX2, TCF4, CDK13, KCTD12, ITGBL1, RPL37,
SNX11, TUBA4A, FBXL7, MOXD1, CKB, CHI3L1, DLG3, EDF1, SYNPO, DEPP1, SEC61B, DUT, PDGFRB, WHR1, FBLN5, HNRNPA1, P4HA1, PRCP, IMPDH2, PNRC2, MYO1D, PVRIG, SHC1, CALM3, TMEM176B,
SMARCD3, LDHB, TOMM70, CD24, RPS9, TSPAN6, UFC1, CD302, HLTF, SMARCA4, MADD, FAM53B, MLX, PAM, CHPT1, ASAP2, CXCL12, RAB17, H1-0, TBXA2R, CNPY2, TSEN34, MED13, AKR1B1, CBX1,
PFN2, PLAU, MID1, FAM193B, CLK2, H2AZ1, PPFIA1, TSC2, MED12, AHCY, MYLK, RRP8, ACO1, CALR, SRP14, NEDD8, TLR5, NAPA, CRELD1, MOGS, GYG1, SRPK1, ELOC, SSX2IP, CNP

Decreased expression (300):
CWC25, GON4L, CTNNA1, CSTF3, MX2, ARPC5, GNAS, HECA, DCTN6, MFN2, TMEM248, ADAM22, ACOT13, MGST3, PRDX1, PARL, APH1B, STX8, TBC1D9B, RPL41, FLII, ANXA2, SH3GLB1, CIRBP, JTB,
CRYZL1, LSM12, CSNK1E, LOC139061, DHX32, HEXB, JRK, MSL1, KRT33A, UBE2Z, OXSR1, CHFR, ASXL2, S100A10, PHF10, LHFPL2, MYO5C, TRPC4AP, TRIOBP, HELZ, GLA, RAC1, ATF4, STRADA, OPN3,
ACVR1, FCGR1BP, POP7, FGL1, ANXA1, FXYD3, TERF2IP, CYREN, UBE2L3, TDRD7, OR3A1, LPXN, CIB1, ADSL, SH2B1, TAL1, ACP1, IKBKG, FABP4, CSH1, TMUB2, PTTG1IP, CSNK2B, ADPGK, UBE2E1,
HSD17B10, PSMA1, NECAP2, PPP1R10, FBRS, ZNF7, STARD13, GDF15, NOP16, SDF4, CDC16, VIM, HMOX1, CAPRIN2, ATP5PO, BCS1L, ANXA3, SUN2, SLC25A17, UBR5, ZC3H7A, HYI, TM2D1, IRF8, SLC31A2,
TUBB6, PSMA6, SMCP, ANKRD17, WDR26, LINC00667, FAM184A, BTNL3, THEMIS2, RPH3AL, RMC1, HSBP1, BRD9, AMT, TREM1, SLC25A1, SAP130, PRDM8, LGALS3, CSF1, PCBP1, LGALS14, UBE2V2, RECQL4, GALT,
CTSO, TYW1, CAP1, HPCAL1, KYNU, RETSAT, TGIF1, ADGRE5, ADCK2, COX17, BCL2L2, ENTREP1, TRIO, GGPS1, UBA7, PTPN9, VPS26C, AGTR1, ZNF263, CDHR5, BRD1, DDX21, ARHGEF6, PLCG2, DOLPP1,
HMGCLL1, CHRNA6, MTMR14, DIAPH1, IRF7, EIF2S2, RLF, CAV1, APMAP, FBXO28, ADGRE1, BTG3, ADCY3, NUP85, PIK3R2, GLT8D1, ZRSR2, ITPK1, GRIN1, AMD1, NACA4P, DENND3, ETF1, EIF5, LRRC14,
IVNS1ABP, MGST2, MICAL1, CYP4F11, MUS81, VPS37B, PANK4, TEX264, CAPZA1, MINK1, DAPK1, TAC3, CNTNAP1, RGS12, BTK, FAM53C, AHSA1, HCFC1, MUC3B, UIMC1, MRPS22, CARS2, HNRNPH3, CACNG4, FSHR,
TMSB10, CCDC28A, RPL23A, GTF3C2, ADGRG6, RASSF7, PSMC1, COPS3, SNW1, WNT6, PDE4DIP, GRHPR, SPAG7, SF3A3, SYNGR2, JAK1, BLVRA, SEMA6A, CSNK1A1, PLOD3, MPL, GALC, ATP6V1E1, RECQL5, CIT,
ELF3, CERK, AGPAT5, APH1A, SPRED2, ECH1, SLC7A7, EFHD2, LMBRD1, UBL5, LAMA2, GSN, CARD10, BCKDK, POLD3, PSMD6, S100A4, ENSA, TRAPPC3, PRKCA, TBC1D8, ABCG1, AKAP8, RBMX, ARID1A,
RIPOR1, ABHD10, ZNF428, DTX2P1-UPK3BP1-PMS2P11, MAPRE2, DIAPH2, CD55, COX6A1, NEK3, FDFT1, TRIAP1, PAICS, LARP7, SEMA4F, TNFAIP2, ARHGDIG, HIF3A, FANCI, SYNE1, MAPKAPK3, TBP, NDUFC2, TFRC, ZC3H14, RAB11FIP1,
USP25, RANBP1, SLC12A6, POLR3C, GMFG, SLC11A1, ACP2, GPR132, DCTN3, CD53, ZNF672, FOXF1, MBD2, SART1, U2AF1, CREBZF, TAOK2, RALYL, DELE1, SGCE, MMP19, TAF15, TMEM74B, COG2, LILRB3
